YBX2 (Y-box binding protein 2)
Homo sapiens, ChEA3 tissue library, muscle

Content: genes co-expressed with the factor in samples of this tissue

Co-expressed genes (299):
ZXDC, PPARGC1B, MYH7B, TBC1D8, MYO18A, MADD, AMY2B, ITGAD, DNHD1, MYO18B, TNRC6C, OBSCN, CECR2, PLCL2, UNC13B, INSR, ZBTB16, WNK2, SPEG, TACC2, MCF2L, KALRN, TSPOAP1, HERC2, L3MBTL1,
FHIP1A, STYXL2, SVIL, SPATA31G1, CH17-472G23.4, ALPK3, RALGPS1, CLASP1, RILPL1, GTF2IRD2B, AGBL1, SMYD4, RREB1, HMCN2, VPS13D, SETBP1, LARGE1, MAVS, PPM1L, MROH7-TTC4, FBXO40, PPP1R3E, ITIH6, CCDC17, LRRC30,
BCO2, TMEM65, DPF3, ACAP1, CASZ1, PRSS45P, PCNT, FCSK, HERC1, DAPK2, DMD, PDE4DIP, PPARA, MTMR3, ATP2A2, KLHL24, ZNF385B, ZNF710, MTUS1, FANCC, STAG3, RALGAPA2, RMND5A, VWA8, PPP1R9A,
PKD1L1, MAP4, MTR, CRY2, STAG3L3, EPHX2, RASGRP3, ACSF2, RBM24, SSH2, CAND2, OTUD7B, KIAA1217, B3GALNT2, EGF, ACACB, TTBK2, NEIL1, TRPV1, USP24, AP000347.2, MYOM2, AFF1, PRSS42P, AC096949.1,
LRRC37A2, NRAP, STAG3L5P, SLC20A2, ABCB4, KIF13A, OXNAD1, NEU3, AKAP6, LMTK2, USP13, MTHFR, FN3K, EXD3, MYPN, CORO6, RPL7P3, TSPYL6, SLCO5A1, MAP2K6, UBAP1L, PPIP5K1, WDR59, PRODH, NEB,
SCAND2P, JMJD7-PLA2G4B, RP11-175B9.2, DDI2, ZC3H6, GREB1L, RYR1, AMER1, TTN, NR3C2, RCAN2, SFMBT1, CEP85, ELF2, PATJ, COL4A3, GNAL, PGPEP1, MSANTD1, LONRF2, ANO5, MLLT6, MLYCD, ZZEF1, DYRK1A,
ATP1A2, FSD2, PIK3C2B, SPTB, PER3, TARBP1, FAM193A, CXCR6, CELF1, CMYA5, DNAAF9, YPEL2, HRC, ADCY2, CNNM3, KLHL33, KIF1B, BMP2KL, PDE7A, ANK2, ABHD18, RNF115, ATP8A1, AC013461.1, CASTOR2,
PRKAA2, DIP2A, MICAL3, RNPC3, UBR2, CACNA1S, ZNF780B, MRRF, SDHAP2, CLTCL1, NDUFS1, PCM1, DNMT3A, USF3, CTNNA3, SCN4A, ARID1B, PRPF40B, CIPC, HDAC4, PIAS2, CLASP2, GTF2IRD2, STARD7, MYOM1,
SLC8A3, TMEM164, PCBD2, PRSS44P, CIITA, TRAPPC9, CPEB4, FRY, KANSL3, TSC1, CYP2D6, HTT, PER2, MYOM3, ADRB2, SALL4P7, KIAA0232, MLIP, ABCC5, SLC52A1, GTF2IRD1, ZNF366, SOX6, E2F8, SORBS1,
MKRN5P, RALGAPA1, ZCCHC2, SFMBT2, HOMER2, RP11-213G2.3, ZBTB44, GPHN, CCR9, ACSS2, FBXO42, SEC14L5, DCAF8, STX16-NPEPL1, TMEM63A, PRKCH, TPPP, TBC1D4, SLMAP, SH3RF2, RP11-766F14.2, MRPS30, NT5C1A, HECTD4, AF121897.4,
FOXK1, TXLNB, ENOSF1, RGS9BP, AGO4, NPY6RP, ASB11, SRMP2, MYL3, KANSL1, PFKM, DENND2C, N4BP2L2, ATP1B1, VPS13A, ZNF91, TTC23, ESR1, TUT4, MTRNR2L4, GSE1, STAG3L2, TMEM131L, USP19, ZNF843,
KRT17P8, USP54, SNX27, LINC02210, RPS6KL1, AKAP9, CEP68, CBFA2T2, RNF144A, SLC16A10, PTPN4, ABHD1, ZNF142, F8, AFG3L2, C10orf71, DGLUCY, MROH7, RDH13, SYT2, KLHL31, SLC2A11, MAP4K1, TMPRSS5
